Organism: Bacillus subtilis 168
Source: iModulonDB, dataset nicolas
Method: independent component analysis of an RNA expression compendium
Expression variance explained: 0.37%

Member genes:
- BSU_misc_RNA_1 (BSU__misc_RNA_1)
- phrC (BSU_03780): phosphatase (RapC) regulator / competence and sporulation stimulating factor (CSF)
- S154 (new_507683_507752_c): 3'UTR of ydbP
- S262 (new_834310_834382): 5'UTR of citM
- yfjF (BSU_08120): unknown [Function unknown]
- S306 (new_952948_953024): 3' of trnD-Leu1
- ykoA (BSU_14420): unknown [Function unknown]
- S649 (new_1907202_1907287): 3'UTR of ynzB
- S659 (new_1917432_1917610): independent transcript
- S721 (new_2071199_2071285_c): 3'UTR of yobK
- S728 (new_2079086_2079196): independent transcript
- bsrG (new_2273515_2273748): hydrophobic class I toxin
- S878 (new_2415356_2415414_c): 3'UTR of resE
- yqkC (BSU_23650): unknown [Function unknown]
- yrzT (BSU_27809): unknown
- S1160 (new_3106996_3107052): 3'UTR of ytvA
- S1257 (new_3355486_3355592_c): 3'UTR of sufB
- S1343 (new_3615385_3615449_c): 5'UTR of csbA
- S1494 (new_3991968_3992056_c): independent transcript

iModulon: Uncharacterized 5 iModulon
Function: Contains many poorly characterized RNAs with noisy activity 
Category: Uncharacterized
